Organism: Saccharomyces cerevisiae S288C
Source: Gene Ontology annotations
Aspect: molecular function
Evidence codes: IBA biological aspect of ancestor; IDA direct assay; IEA electronic annotation; IGI genetic interaction; IPI physical interaction

Genes annotated directly (5):
- MTR10 (mRNA transport regulator MTR10): enables, IBA
- CSE1: enables, IGI with SRP1 PMID:9857050; IPI with SRP1 (has input SRP1) PMID:9857050; IBA
- CRM1 (exportin CRM1): enables, IEA; IBA
- MSN5 (karyopherin MSN5): enables, IDA PMID:9214382; IEA; IBA
- KAP122 (Kap122p): enables, IDA (part of nuclear export) PMID:31023724; IBA

GO term: nuclear export signal receptor activity
Combining with a nuclear export signal (NES) on a cargo to be transported, to mediate transport of a the cargo through the nuclear pore, from the nuclear lumen to the cytoplasm. The cargo can be either a RNA or a protein.
Identifier: GO:0005049
Synonyms: NES receptor
Parent terms: is a nucleocytoplasmic carrier activity
